GO term: fluoride channel activity
Species: Homo sapiens
Database: Gene Ontology annotations
Description: Enables the energy-independent facilitated diffusion of a fluoride ion through a transmembrane aqueous pore or channel.
Identifier: GO:0062054
Parent terms: is a monoatomic anion channel activity; is a fluoride transmembrane transporter activity
Aspect: molecular function
Evidence codes: IDA direct assay

Genes annotated directly (1):
- MFSD8 (major facilitator superfamily domain containing 8): enables, IDA PMID:34910516
